Organism: Mus musculus
Source: singleCellBase
Tissue: Mesentery

Markers, PMID 29728440 (1):
- Klrg1 (killer cell lectin-like receptor subfamily G, member 1)

Cell type: Lymphocyte cells, Mesentery
Subtypes: ILC2/NK
Papers: Peripheral PDGFRalphagp38 mesenchymal cells support the differentiation of fetal liver-derived ILC2
